Organism: Mus musculus
Source: Enrichr library KOMP2 Mouse Phenotypes 2022
Set type: genes associated with a phenotype
Resource: https://www.mousephenotype.org/

Genes (37):
- Ccnd2 (cyclin D2)
- Crim1 (cysteine rich transmembrane BMP regulator 1)
- Lepr (leptin receptor)
- Sox14 (SRY (sex determining region Y)-box 14)
- Dnajc19 (DnaJ heat shock protein family (Hsp40) member C19)
- Mier1 (MEIR1 treanscription regulator)
- Cdh23 (cadherin related 23 (otocadherin))
- Pycr2 (pyrroline-5-carboxylate reductase family, member 2)
- Kcne1 (potassium voltage-gated channel, Isk-related subfamily, member 1)
- Memo1 (mediator of cell motility 1)
- Smurf1 (SMAD specific E3 ubiquitin protein ligase 1)
- Camsap3 (calmodulin regulated spectrin-associated protein family, member 3)
- Mysm1 (myb-like, SWIRM and MPN domains 1)
- Cyba (cytochrome b-245, alpha polypeptide)
- Npr2 (natriuretic peptide receptor 2)
- Herc3 (hect domain and RLD 3)
- Elmod1 (ELMO/CED-12 domain containing 1)
- Tfeb (transcription factor EB)
- Nrxn2 (neurexin II)
- Ogfod3 (2-oxoglutarate and iron-dependent oxygenase domain containing 3)
- Ush1c (USH1 protein network component harmonin)
- Ascc2 (activating signal cointegrator 1 complex subunit 2)
- Fdxacb1 (ferredoxin-fold anticodon binding domain containing 1)
- Ube3b (ubiquitin protein ligase E3B)
- Frrs1l (ferric-chelate reductase 1 like)
- Kctd10 (potassium channel tetramerisation domain containing 10)
- Dcbld2 (discoidin, CUB and LCCL domain containing 2)
- Mta3 (metastasis associated 3)
- Cib3 (calcium and integrin binding family member 3)
- Gabra2 (gamma-aminobutyric acid type A receptor subunit alpha 2)
- Myo7a (myosin VIIA)
- Rhbdf2 (rhomboid 5 homolog 2)
- Spns2 (SPNS lysolipid transporter 2, sphingosine-1-phosphate)
- Nsd3 (nuclear receptor binding SET domain protein 3)
- Strbp (spermatid perinuclear RNA binding protein)
- Dnaaf4 (dynein axonemal assembly factor 4)
- Mta1 (metastasis associated 1)

Gene set: Trunk Curl (MP:0001512)
